# RMUGS

Organism: Homo sapiens
Source: Harmonizome dataset CCLE Cell Line Gene Expression Profiles
Set type: cell line
Association: gene-cell line associations by differential expression of gene across cell lines
Measurement: gene expression by microarray

cell line derived from ovary (Cancer Cell Line Encyclopedia)

High expression (490):
TTC22 OR2J3 GYS1 TRIM29 SLC22A14 DTNB MOCS1 IRAG1-AS1 MOB3C LOC285095 RCCD1 SLC25A43 SLC5A5 VGLL1 EML2 EDC3 UTS2R GJA10 OR10J1 CCDC197 LOC100507277 PNKP CXorf58 WNT6 HCRT
EGFLAM-AS2 LGI2 ZNF576 TMEM234 CRYBG2 WDR73 C1QTNF6 LOC285819 BCO1 MICALL1 TINCR ABCG2 TP53I3 LINC01553 FAM221B LY6G6C SLC36A1 GJA5 OR12D3 FIZ1 DUSP11 SLC46A1 MRPS11 OPN3 PFN4
CYP1A2 CIMIP2B PKP3 ST20-AS1 XPO6 LOC100505851 TFG LY6G6E COL19A1 PCAT6 TSEN34 MRPL46 TALDO1 LOC100130815 GLA CIMAP1A SERTAD3 LINC01555 IQCF4P CSF2RA LOC100507156 KCNT1 PNKD SDR42E1 ACOT13
BLVRB OR1G1 LIPJ KLK5 BCAR4 ITPKC SYT17 EXO1 ABO SLC22A12 GJB5 OR51M1 P2RX2 NRG4 FXYD4 RUVBL2 PHAF1 GRAMD2A MKNK1 CACNG4 E2F4 EPS8L2 DHRSX GOLGA6L2 CACNG1
CIMAP2 OPA3 ERCC2 PP14571 HEXA NLRP13 TEX44 KLK8 FAH BLOC1S4 TAS2R13 CD99P1 ZNF416 ZBTB7C-AS2 TSSK2 REC114 PPP1R13L OR2F1 TTYH1 MB TREML3P MS4A12 RHOD POLR1G ZNF526
CD276 ZNF362 MRPL17 LOC440981 ATXN8OS DBP GLP2R OR7A5 DNAJC5G LOC100127974 NR1I3 STS ARHGAP35 IL36RN COX6B1 JDP2 PHLDA3 LOC285740 SMIM2-AS1 CYP11A1 DSCR4 OSBP2 SYT16 POM121L12 ZNF619
PTGES AP2S1 LRRC72 PRR30 LOC100652931 CST13P U2AF2 SULT1A2 CD300LB DAO HOXD-AS2 LRRC43 MPP3 TICRR KRT73 OSGIN1 LINC00525 PTGR1 LYPD3 MROH2B TGM7 LINC00319 FGF4 LRRC42 ADGRF4
CFAP74 COQ8B PHKA1-AS1 CRISP1 ZNF544 SENP8 CEACAM4 INHA RGS9BP LOC100131655 GHRHR MBD3L1 GNG13 C2CD3 WDR38 ZNF331 RARG SEC14L3 CAPN1 ADAMTSL4 ABCB6 CCDC116 PGCKA1 IRS4 CCDC149
COMMD7 THAP10 SIX5 HRG SLC34A3 RFPL3 PPP2R2B COL4A5 ZNF211 TENT5D SH3GLB2 MSX2 FKBPL NINJ1 ANGPT4 DIO2 SOD3 STPG2 CAPN6 IRF3 LOC100131496 TAC3 ZNF747 FRMD1 ACSF2
TGM6 FBXO22 FBLN1 MDGA1 SYT8 TRBV10-2 CCNYL1 BCAT2 ETHE1 RNF217 FIGLA SMUG1 ATP6V1B1 IDUA MYLK-AS1 ADCY10 CHP2 LOC100505474 BNIPL CLMB LOC100505710 NECAB2 TAS2R1 THSD7A SEPTIN8
NAA10 OGDH CEACAM3 CYP4F11 ALPP CYB5R1 CHTF8 NAA60 ACP1 PPP3CA-DT PRRG2 ATIC G6PC3 DHX34 CYTH3 CHRNB3 LINC00301 CTAGE11P KAT14 CNGB1 UNC45A ETFA MAP3K10 COX14 PRSS36
RAMP3 CARD11 MOB1A MYORG LOC100505718 PSENEN UPK2 NUBP2 ABTB2 MAEA UNKL GLOD5 ODF1 PHEX OTX1 ANKRD2 SKIC8 PCSK4 C4orf17 CAMK2G POP4 TTC12 SORCS2 CRACDL APCS
PTPMT1 PLEKHF1 C19orf48P GAB4 AAMP TREML1 RHOV ZNF8 KIAA0319 PPP2R1A NT5C1B HIPK4 FNDC9 CDS1 CLEC1A CDSN MAST4 KPTN FCAR RAB40C TSSC4 VPS33B ZNF219 OIT3 RPGRIP1
LIMK2 CEACAM8 LOC339593 SUN5 FTL NLRP9 LOC100506470 CRX FLYWCH2 FOLR1 DAPK1 TSKU FAM120AOS SDHAF1 C19orf47 EI24 C8orf74 CCDC87 IGLV7-43 ACOT6 HAO1 MYH15 IQCF3 LOC90246 FPR2
B3GALT4 EIF3K GAS8-AS1 LYPD6B GLRA2 OGFOD2 SPINT3 ZNF207 GH2 G6PD FLVCR2 PHF24 NUDCD3 LOC100507480 ABTB3 EEFSEC INHBB BCL2L13 TMPRSS11B SLC22A23 WFDC13 CMIP TAAR9 TCTN1 ACOT4
CLPTM1L CLEC10A DEGS1 LOC400099 OSTCP1 CHMP2A UQCC4 OR4N4 LOC100268168 ANAPC15 ZNF473CR CHRNA2 LOC284395 CHCHD5 BZW2 HIC2 AURKAIP1 TCEANC2 EPX NT5C1A NCF2 TRADD BPIFB4 PRDX6 GSC2
TMEM105 TMEM216 EXT2 SP140L LOC100507140 SAA3P HINT1 TBL3 MAS1L GPRC6A TNNI2 MYH14 PCDHGC5 STPG4 ZNF79 STXBP6 NOL3 CMTR1 BANF2 OR5L2 SPMIP8 TMEM40 SLC5A8 HSD3B2 ALKBH1
VSIG10 MAPT-AS1 ZNF134 ETFB KLF8 FSCN2 ZNF778 NECTIN4 FAM47C REG1CP ABCA12 TTC23 MESD RNF114 LOC100506175 CCDC38 TMBIM1 H4C13 SPATA42 SAMM50 RNF135 LINC02875 TMED3 ADIPOQ CIB3
CLEC4GP1 TK1 PGD F9 MTLN PKD2L2 IFITM10 RHBDL2 ABAT FGF6 CYP1A1 SPRR3 CD160 A2ML1 RHOF KRTAP4-2 SLC12A3 OLIG3 MTA3 CXCR1 SUMF1 SNCB NUTM1 SAE1 ARSF
ANKRD60 MOGAT2 RHBG MAP1LC3C ZNF717 BAG1 NANOS1 SPEM2 KRTAP10-11 CYP8B1 CAPNS1 NT5DC4 MPIG6B ANXA9 TRIM32

Low expression (282):
C6orf120, MORC3, MED23, KMT2C, BLOC1S6, PIKFYVE, LRP2BP, TMEM35B, OR2J2, ZCCHC7, GTPBP10, SHOC2, OGA, REXO1, DMTF1, ZDHHC4, UPF2, EPCIP-AS1, TRUB1, BTAF1, TYW1, CRNKL1, POLR3F, SERINC1, UBE2G2,
ZNF770, GET1, PHF10, KMT2E, MAPK6, UBN2, SHPRH, WDR27, MACO1, RAB11FIP2, TSLIG3B, PPIL4, ERMARD, COG5, IFRD1, UBE3A, KIF5B, DOT1L, MTFR1L, LOC648691, RBM48, AP4E1, CAMTA2, LEO1, MIB1,
OSBPL8, DENND6A, VPS50, CYP20A1, ARHGAP11A, PTCD3, NSRP1, TARDBP, TMEM209, MICAL1, PPP3CB, EIF3A, RICTOR, ZNF106, TTC3, CHUK, SENP6, LOC100288637, PSIP1, SIRT1, TOPORS, RSAD1, DNAJC2, RBM6, BAZ1B,
UBP1, RABGEF1, S100G, SEC63, XPOT, TRAPPC10, HP1BP3, CTDNEP1, TRPM7, CLASP2, THOC2, MTMR10, BCLAF1, ARHGAP19, KRIT1, RFX7, ZNF277, BTN2A2, SSR1, CASP8AP2, ZKSCAN5, NKTR, JMJD1C, PHIP, NAPB,
HDAC2, DDX21, ME2, CASD1, HSF2, UFL1, TMEM181, PAFAH1B1, SSR3, LUC7L2, RINT1, ANKIB1, ZNF248, HYCC2, NEIL2, PHF3, ORMDL1, SLC5A3, HK2, FKBP11, TMSB10, TM9SF3, TMEM198B, RTF1, DLD,
ZDHHC21, XRN1, NDUFA7, PNISR, SRSF3, MIDN, CD320, FAM91A1, CAPZA2, CEP162, ESF1, HOOK3, MEX3C, PAPOLG, CCAR1, ZNF292, HAUS6, LARP1B, BRD10, TTC39B, KAT6B, TMEM87A, FERRY3, CYB5D1, EAF1,
OPA1, TTC19, FRA10AC1, LOC145694, KIDINS220, DENND4C, GOPC, CFAP97, PRPF39, TBK1, CBFB, RBM39, ARID4B, BDP1, ATP2C1, HNRNPH1, FBXO11, TMEM200B, FLJ37035, UBE2W, TNKS2, REV3L, EOGT, USP48, DNAJC16,
MACF1, SRBD1, HNRNPR, CRYZL1, KDM3A, DBN1, C9orf72, MTMR9, ESCO1, ANKRD12, KATNBL1, MAP3K2, RCAN1, ZNF333, TTC33, USP16, FOXN2, TMX3, TMEM42, SCAF8, SUGP2, TAF2, SMG1, GATAD1, PLK3,
NAP1L1, UBB, MMAA, PHF20L1, HNRNPA3, PARG, MYSM1, TMF1, UBR1, TRAF5, CUL4B, MTDH, COPG2, HNRNPC, ANKRD26, CAPSL, CDC40, CCT8, USP45, POLR3A, SLF2, IMPA1, NAA25, SNRPB2, TRMT6,
TNPO2, GDI2, AKAP9, PIGA, FNBP4, TMEM123, CCNL1, CGREF1, NCOR1, TSNAX, TRRAP, BET1, DFFB, CSNK2A1, LMBR1, MSS51, ZNF37A, HELZ, CRLS1, RRP1B, ZNF271P, ZKSCAN1, MARCKSL1, TOP2B, SYNCRIP,
TNPO3, RANGRF, EIF4G3, PMS2P1, IGF2-AS, NANP, AGO4, ING3, LARS1, CEP41, TBL2, HSPA13, NANOS2, GABPB1-IT1, PPP2R3C, CHST1, SNORA68, SYF2, HNRNPA3P1, KDM6B, SDHAF3, TYK2, ZBTB21, RBBP8, SNTN,
SUCO, PNPLA8, DNAJA1, POFUT4, CERK, FAM114A2, ZNF143
